Organism: Homo sapiens
Source: Harmonizome dataset GO Biological Process Annotations 2025
Set type: biological process
Association: gene-biological process associations from curated gene annotations
Measurement: association by literature curation

Genes (9):
ADCY8, ADCY1, ADCY2, ADCY9, ADCY10, ADCY6, ADCY7, ADCY5, ADCY4

Gene set: cAMP biosynthetic process
The chemical reactions and pathways resulting in the formation of the nucleotide cAMP (cyclic AMP, adenosine 3',5'-cyclophosphate). (Gene Ontology, GO_0006171)
Link: http://amigo.geneontology.org/amigo/term/GO:0006171
